APC2 (Homo sapiens): relations recorded in MSigDB transcription factor motif sets

APC2 has its expression controlled by GTF2A1; GTF2A2; LEF1; MAZ.